Posterior blepharitis
Homo sapiens, Human Phenotype Ontology gene annotations

A type of blepharitis that affects the meibomian glands and meibomian gland orifices. This abnormality can be associated with a spectrum of appearances ranging from meibomian seborrhoea (foaming meibomian gland secretions) and meibomianitis (inflamed meibomian glands), to chalazia.

Identifier: HP:0025610
Synonyms: Meibomian gland dysfunction
Parent terms: is a Blepharitis
Child terms with annotated genes: Seborrhoeic blepharitis (3)

Genes with this phenotype in their diseases (4):
- GJB2 (gap junction protein beta 2): KID syndrome (ORPHA:477, occasional)
- GJB6 (gap junction protein beta 6): KID syndrome (ORPHA:477, occasional)
- MBTPS2 (membrane bound transcription factor peptidase, site 2): Olmsted syndrome, X-linked (OMIM:300918)
- SREBF1 (sterol regulatory element binding transcription factor 1): IFAP syndrome 2 (OMIM:619016, 8/12)

Further genes annotated to more specific terms (3):
- GATA1 (GATA binding protein 1)
- UROD (uroporphyrinogen decarboxylase)
- UROS (uroporphyrinogen III synthase)
